Organism: Homo sapiens
Source: Gene Ontology annotations
Aspect: biological process
Evidence codes: IEA electronic annotation; ISS sequence or structural similarity

Genes annotated directly (3):
- NPY5R (neuropeptide Y receptor Y5): involved in, IEA
- GRM7 (glutamate metabotropic receptor 7): involved in, ISS
- ADORA1 (adenosine A1 receptor): involved in, IEA

GO term: negative regulation of glutamate secretion
Any process that stops, prevents, or reduces the frequency, rate or extent of the controlled release of glutamate.
Identifier: GO:0014050
Synonyms: down regulation of glutamate secretion; down-regulation of glutamate secretion; downregulation of glutamate secretion
Parent terms: is a regulation of glutamate secretion; is a negative regulation of organic acid transport; is a negative regulation of amino acid transport; is a negative regulation of secretion by cell
Regulates: negatively regulates glutamate secretion
